Organism: Homo sapiens
Source: Human Phenotype Ontology gene annotations

Genes with this phenotype in their diseases (8):
- NEFL (neurofilament light chain): Autosomal dominant Charcot-Marie-Tooth disease type 2E (ORPHA:99939, very frequent); Charcot-Marie-Tooth disease type 1F (ORPHA:101085, very frequent)
- TFG (trafficking from ER to golgi regulator): hereditary spastic paraplegia 57 (OMIM:615658, 2/2)
- RNASEH1 (ribonuclease H1): progressive external ophthalmoplegia with mitochondrial DNA deletions, autosomal recessive 2 (OMIM:616479, 1/4)
- SPTBN4 (spectrin beta, non-erythrocytic 4): neurodevelopmental disorder with hypotonia, neuropathy, and deafness (OMIM:617519, 1/1)
- NDC1 (NDC1 transmembrane nucleoporin): neurodevelopmental disorder with achalasia, polyneuropathy, and alacrima (OMIM:621328, 1/1)
- SELENOI (selenoprotein I): Autosomal recessive complex spastic paraplegia due to Kennedy pathway dysfunction (ORPHA:506353, frequent)
- ARHGAP19 (Rho GTPase activating protein 19): Charcot-Marie-Tooth disease type 2KK (OMIM:621466, 1/1)
- GJC2 (gap junction protein gamma 2): leukodystrophy, hypomyelinating, 2 (OMIM:608804)

Phenotype: Demyelinating motor neuropathy
Demyelination of peripheral motor nerves.
Identifier: HP:0007220
Parent terms: is a Demyelinating peripheral neuropathy; is a Motor polyneuropathy
